Organism: Homo sapiens
Source: Enrichr library Rare Diseases GeneRIF Gene Lists
Set type: genes associated with a disease
Resource: https://www.ncbi.nlm.nih.gov/gene/about-generif

Genes (38):
CDCA8, CREB1, DNAJC17, DUOX2, EN2, EP300, FOXE1, FOXG1, HHEX, HOXA3, HOXB3, HOXD3, ISL1, JAG1, KAT6B, LINC01602, LRPAP1, MED12, MTHFR, NF1, NKX2-1, NKX2-5, NTN1, PAX8, PHF6,
PITX2, PSMA1, PSMA3, PSMC3IP, PSMD3, RET, SHH, SLC26A4, SLC5A5, TG, TPO, TSHR, WWTR1

Gene list: Thyroid agenesis
